# NEK7 (NIMA related kinase 7)

Organism: Homo sapiens
Source: PTMsigDB
Category: kinase substrate sites curated by PhosphoSitePlus

Substrates and sites (3):
- KIF11 (kinesin family member 11): S1033
- KIF14 (kinesin family member 14): S1220; S607; S1219; S56; S1217
- TERF1 (telomeric repeat binding factor 1): S114
